Disease: autosomal recessive intellectual developmental disorder 1
Species: Drosophila melanogaster
Database: Alliance of Genome Resources disease annotations
Description: An autosomal recessive intellectual developmental disorder that has material basis in homozygous mutation in the gene encoding neurotrypsin (PRSS12) on chromosome 4q25.
Identifier: DOID:0081177
Synonyms: intellectual disability, autosomal recessive 1; mental retardation, autosomal recessive 1; MRT1
Parent terms: is a autosomal recessive intellectual developmental disorder
Evidence codes: IEA electronic annotation

Associated genes (1):
- teq (Tequila): implicated via orthology, IEA based on PRSS12 (Hsa)
